PROTOPORPHYRIN
Homo sapiens, DGIdb

Targets (25):
- CP (ceruloplasmin): NCI
- FEN1 (flap structure-specific endonuclease 1): DTC
- POLK (DNA polymerase kappa): DTC
- ALOX15B (arachidonate 15-lipoxygenase type B): DTC
- MAPT (microtubule associated protein tau): DTC
- MYC (MYC proto-oncogene, bHLH transcription factor): NCI
- WRN (WRN RecQ like helicase): DTC
- APEX1 (apurinic/apyrimidinic endodeoxyribonuclease 1): DTC
- TAC1 (tachykinin precursor 1): NCI
- PLK1 (polo like kinase 1): DTC
- G6PD (glucose-6-phosphate dehydrogenase): NCI
- POLI (DNA polymerase iota): DTC
- THRB (thyroid hormone receptor beta): DTC
- POLB (DNA polymerase beta): DTC
- SUMO1 (small ubiquitin like modifier 1): DTC
- POLH (DNA polymerase eta): DTC
- KDM4A (lysine demethylase 4A): DTC
- CYP1A2 (cytochrome P450 family 1 subfamily A member 2): DTC
- HSD17B10 (hydroxysteroid 17-beta dehydrogenase 10): DTC
- KMT2A (lysine methyltransferase 2A): DTC
- VDR (vitamin D receptor): DTC
- USP1 (ubiquitin specific peptidase 1): DTC
- RGS4 (regulator of G protein signaling 4): DTC
- TDP1 (tyrosyl-DNA phosphodiesterase 1): DTC
- RECQL (RecQ like helicase): DTC
